Gene list: blunted
Species: Homo sapiens
Database: Harmonizome dataset GeneRIF Biological Term Annotations
Set type: biological term
Association: gene-biological term associations from literature-supported statements describing functions of genes
Measurement: association by literature curation

Genes (63):
RAPGEF3, EPAS1, IL22, SCGB1A1, TNFRSF11B, RAPGEF4, GRIN2B, PYY, FKBP5, FTO, PTH, TLR2, BRAF, GNB3, IL6, GH1, TNFSF11, KLF11, PHKA1, BCL2, SHBG, OLR1, KCNJ11, IL17A, CHEK1,
ACE, PRKAA1, PTPN11, PPARGC1A, HSP90AA1, STIM1, IGF1, FGF23, PCSK9, IGFBP1, SLC6A4, SMPD1, NOS3, MAPK1, SHC1, LEPR, CD14, NUCB2, GIP, TLR4, RHBDD3, ANGPTL4, GHRL, ADORA2A, HIF1A,
TNNC1, HSPA1A, SP1, VASP, MAOA, ADRB2, NFKB1, LEP, POMC, MIF, CASR, PTX3, ADIPOQ
